# PMC10243915-uxad037 Suppl Supplementary Table S1B-Table s3b.pdf-103-ZNF396 ZNF396

Organism: Homo sapiens
Source: Enrichr library Rummagene transcription factors
Set type: gene sets mined from supplementary tables of open-access papers
Resource: https://rummagene.com/

Genes (36):
- FASTKD3 (FASTK mitochondrial RNA regulator 3)
- USP8 (ubiquitin specific peptidase 8)
- MYOF (myoferlin)
- USHBP1 (USH1 protein network component harmonin binding protein 1)
- PJA2 (praja ring finger ubiquitin ligase 2)
- CENPN (centromere protein N)
- ZBTB12 (zinc finger and BTB domain containing 12)
- ZNF585B (zinc finger protein 585B)
- ZNF585A (zinc finger protein 585A)
- TGFB1 (transforming growth factor beta 1)
- SLC22A14 (solute carrier family 22 member 14)
- ITGB5 (integrin subunit beta 5)
- IL18R1 (interleukin 18 receptor 1)
- PIGH (phosphatidylinositol glycan anchor biosynthesis class H)
- TNNT1 (troponin T1, slow skeletal type)
- REXO1 (RNA exonuclease 1 homolog)
- B9D1 (B9 domain containing 1)
- TMEM33 (transmembrane protein 33)
- SLC27A5 (solute carrier family 27 member 5)
- CDK19 (cyclin dependent kinase 19)
- NXF1 (nuclear RNA export factor 1)
- FPR2 (formyl peptide receptor 2)
- ZFP36 (ZFP36 zinc finger CCCH-type)
- ICAM1 (intercellular adhesion molecule 1)
- PHC2 (polyhomeotic homolog 2)
- ATF2 (activating transcription factor 2)
- AGO4 (argonaute RISC component 4)
- PCSK7 (proprotein convertase subtilisin/kexin type 7)
- PEX16 (peroxisomal biogenesis factor 16)
- FPR3 (formyl peptide receptor 3)
- NOL12 (nucleolar protein 12)
- PKNOX1 (PBX/knotted 1 homeobox 1)
- YBX2 (Y-box binding protein 2)
- DYNC1I2 (dynein cytoplasmic 1 intermediate chain 2)
- MCM9 (minichromosome maintenance 9 homologous recombination repair factor)
- RELCH (RAB11 binding and LisH domain, coiled-coil and HEAT repeat containing)

Study: PMC10243915
